sternohyoid
Danio rerio, Alliance of Genome Resources curated wild-type expression

Head muscle that originates on the anterior region of the cleithrum and inserts on the urohyal. The hypobranchial forms initially as left and right parts that later fuse together forming a cone shape.  The muscle is innervated by the occipitospinals and mainly composed of fast twitch muscle fibers.

Identifier: ZFA:0001651
Synonyms: hypobranchial muscle; sternohyoideus; sternohyoids
Parent terms: is a anatomical entity; is a mandibular muscle
Aspect: zebrafish anatomy

Genes expressed here (32):
- ptp4a3a (protein tyrosine phosphatase 4A3a): (Larval:Protruding-mouth, RNA in situ) PMID:23641863
- actn3b (actinin alpha 3b): (Larval:Day 4, RNA in situ) PMID:19842183; (Larval:Day 5, RNA in situ) PMID:22253474
- ttn.2 (titin, tandem duplicate 2): (Larval:Protruding-mouth, RNA in situ) PMID:12397114
- col22a1 (collagen, type XXII, alpha 1): (Larval:Protruding-mouth, RNA in situ) PMID:30541770
- myhc4 (myosin heavy chain 4): (Larval:Protruding-mouth, RNA in situ) PMID:24523292; (Hatching:Pec-fin, RNA in situ) PMID:24523292
- myhz1.2 (myosin, heavy polypeptide 1.2, skeletal muscle): (Hatching:Pec-fin, RNA in situ) PMID:24523292; (Larval:Protruding-mouth, RNA in situ) PMID:24523292
- tnni1b (troponin I type 1b (skeletal, slow)): (Larval:Protruding-mouth, RNA in situ) PMID:19602390; (Larval:Day 4, RNA in situ) PMID:19602390
- six1b (SIX homeobox 1b): (Larval:Protruding-mouth, RNA in situ) PMID:19409884
- lbx1a (ladybird homeobox 1a): (Hatching:Long-pec, RNA in situ) PMID:22077099
- tnnt3b (troponin T type 3b (skeletal, fast)): (Pharyngula:Prim-25, RNA in situ) PMID:12761854; (Pharyngula:High-pec, RNA in situ) PMID:12761854; 1 more
- myl2a (myosin, light chain 2a, regulatory, cardiac, slow): (Larval:Protruding-mouth, RNA in situ) PMID:29738878
- thbs4b (thrombospondin 4b): (Larval:Protruding-mouth, immunohistochemistry) PMID:24941943
- scxa (scleraxis bHLH transcription factor a): (Larval:Protruding-mouth, RNA in situ) PMID:31100023; (Larval:Protruding-mouth, RNA in situ) PMID:35325113
- myf5 (myogenic factor 5): (Hatching:Long-pec, RNA in situ) PMID:19409884; (Larval:Protruding-mouth, RNA in situ) PMID:19409884
- mir133b (microRNA 133b): (Larval:Protruding-mouth, RNA in situ) PMID:27471470
- tnmd (tenomodulin): (Larval:Protruding-mouth, RNA in situ) PMID:31100023
- smyhc2 (slow myosin heavy chain 2): (Larval:Protruding-mouth, RNA in situ) PMID:33958316; (Larval:Day 4, RNA in situ) PMID:18480160
- igf3 (insulin-like growth factor 3): (Larval:Protruding-mouth, RNA in situ) PMID:24929032; (Hatching:Long-pec, RNA in situ) PMID:24929032
- actn3a (actinin alpha 3a): (Larval:Day 4, RNA in situ) PMID:19842183
- myha (myosin, heavy chain a): (Larval:Protruding-mouth, RNA in situ) PMID:24523292; (Hatching:Pec-fin, RNA in situ) PMID:24523292
- myhz2 (myosin, heavy polypeptide 2, fast muscle specific): (Larval:Day 4, RNA in situ) PMID:19842183; (Hatching:Pec-fin, RNA in situ) PMID:24523292; 1 more
- mdga2a (MAM domain containing glycosylphosphatidylinositol anchor 2a): (Larval:Protruding-mouth, immunohistochemistry) PMID:25572423
- col1a1a (collagen, type I, alpha 1a): (Larval:Protruding-mouth, RNA in situ) PMID:30541770
- tnnt2c (troponin T2c, cardiac): (Pharyngula:High-pec, RNA in situ) PMID:12761854; (Pharyngula:Prim-25, RNA in situ) PMID:12761854; 1 more
- myog (myogenin): (Larval:Protruding-mouth, RNA in situ) PMID:23760954; (Hatching:Long-pec, RNA in situ) PMID:19409884; 3 more
- scxb (scleraxis bHLH transcription factor b): (Larval:Protruding-mouth, RNA in situ) PMID:31100023
- tnnt3a (troponin T type 3a (skeletal, fast)): (Pharyngula:High-pec, RNA in situ) PMID:12761854; (Hatching:Long-pec, RNA in situ) PMID:12761854; 1 more
- myod1 (myogenic differentiation 1): (Hatching:Long-pec, RNA in situ) PMID:19409884; (Hatching:Long-pec, RNA in situ) PMID:31287821; 3 more
- smyhc1l (slow myosin heavy chain 1, like): (Pharyngula:High-pec, RNA in situ) PMID:12761854; (Pharyngula:Prim-25, RNA in situ) PMID:12761854; 1 more
- actn2b (actinin, alpha 2b): (Larval:Day 4, RNA in situ) PMID:19842183
- tnni2a.4 (troponin I type 2a (skeletal, fast), tandem duplicate 4): (Larval:Protruding-mouth, RNA in situ) PMID:19602390; (Larval:Day 4, RNA in situ) PMID:19602390
- myhz1.1 (myosin, heavy polypeptide 1.1, skeletal muscle): (Hatching:Pec-fin, RNA in situ) PMID:24523292; (Larval:Protruding-mouth, RNA in situ) PMID:24523292
